Organism: Rattus norvegicus
Source: Enrichr library MoTrPAC 2023
Set type: genes responding to endurance training in rat tissues
Resource: https://motrpac-data.org/

Up-regulated or higher (781):
AABR07002870.2, AABR07005031.1, AABR07010649.1, AABR07024203.2, AABR07024742.1, AABR07026424.1, AABR07028769.1, AABR07028795.1, AABR07029198.1, AABR07029596.1, AABR07030544.1, AABR07035818.1, AABR07041778.1, AABR07049574.1, AABR07054189.1, AABR07054370.1, AABR07060487.1, AABR07072184.2, Aamp, Abca4, Abcb10, Abcb4, Abcb6, Abcb9, Abhd4,
Abtb1, AC118772.1, Dap, Acox2, Acsl1, Acsm5, Actg1l1, Actr1a, Adck5, Add2, Adissp, Adrm1, Aen, Afp, Agap1, Ago2, Agpat1, Ahsp, Akt2, Alas2, Aldh2, Alox12, Amfr, Anapc15, Ank1,
Ankh, Anp32e, Anxa7, Ap2a2, Ap2m1, Ap3d1, Ap3s1, Apeh, Aph1b, Aqp1, Arel1, Arf5, Arfgap1, Arhgap10, Arhgap23, Arhgef12, Arhgef37, Arid1b, Arl2bp, Arpc1a, Arpp19, Asap1, Asb1, Asf1b, Asns,
Atg2a, Atg3, Atg4d, Atosb, Atox1, Atp5f1b, Atp5if1, Atp5me, Atp5mf, Atp5mg, Atp5pb, Atp5pd, Atp5po, Atp6v0a1, Atp6v0c, Atp6v0d1, Atp6v0e1, Atxn1l, Aup1, B2m, Babam2, Bag6, Bbs7, Bcap31, Bcas2,
Bckdk, Bcl2l1, Bcl2l13, Best1, Bglap, Birc5, Bles03, Bloc1s1, Blvrb, Bmp2k, Bola3, Bpgm, Brd4, Btnl10, C13h1orf116, C13h1orf226, C2h1orf54, Calcoco1, Calm1, Calr, Capn1, Capns1, Carhsp1, Ccnd3, Ccndbp1,
Ccni, Ccnyl1, Cd226, Cd52, Cd59b, Cd82, Cdc25b, Cdc34, Cdc37, Cdca3, Cdkl1, Cdkn3, Cdr2, Cenpb, Cenpn, Cenpw, Cep104, Cep83, Cep89, Ces2i, Cetn2, Cfap36, Cfap57, Cgrrf1, Chmp4bl1,
Chp1, Chst12, Cibar1, Cirsr, Clec16a, Clec1b, Clip2, Clpb, Clptm1, Clu, Cmas, Cmpk2, Cnbp, Cnppd1, Cops3, Copz1, Cox4i1, Cox5a, Cox6a1, Cox6b1, Cox7a2-ps2, Cox7a2l, Cox7b, Cox8a, Cpne1,
Cat, Crat, Creg1, Csde1, Csnk1d, Cst3, Ctbp1, Ctsb, Ctsd, Cttn, Cul4a, Cux1, Cxcl12, Cyb5r1, Cyp2j4, Dapk2, Dapp1, Dcaf12, Dctn2, Dcun1d1, Ddb1, Ddi2, Ddx19b, Ddx23, Dennd1a, Dennd5a,
Dhrs11, Dlgap4, Dlst, Dmtn, Dnaja4, Dnajb12, Dnajb2, Dnajb6, Dnajc3, Dnajc8, Dstn, Dynll1, Ecm1, Edf1, Eef1a1l1, Eef1d, Eef1e1, Eef2, Eef2k, Ehd1, Eif1, Eif2ak1, Eif3h, Eif4e2, Eif4g3,
Eif5, Ell2, Elob, Emb, Enpp1, Epb41, Epb42, Epn1, Eps15, Erich1, Ermap, Etfbkmt, Evc2, Exosc5, F13a1, F2rl2, F5, Fads1, Fads2, Fam117a, Fam20c, Fam220a, Fam89b, Fau, Fbxo42,
Fbxo7, Fcgbp, Fech, Fhdc1, Fis1, Fkbp8, Fn3krp, Fntb, Foxo3, Foxo4, Fth1, Ftl1, Ftl1l2, Furin, Fxn, Fzr1, G6pd, Gabarap, Gabarapl2, Gabarapl3, Galnt10, Gata1, Gch1, Gclm, Gda,
Get3, Gfi1b, Gga2, Glod5, Glrx5, Gltp, Glul, Gna12, Gnas, Gng11, Gng5-ps3, Gp1ba, Gp1bb, Gp9, Gpcpd1, Gpr4, Gpx1, Gpx4, Grap2, Grina, Gsn, Gsta4, Gstm3, Gypc, H2aj,
H2bc4, H3f3b, H3f3c, Hadha, Hagh, Haus4, Hba-a2, Hbb-bt, Hbbl1, HBQ1A, Hbs1l, Hdlbp, Hectd4, Hemgn, Herpud2, Hexa, Hgs, Hint1, Hipk1, Hist3h2ba, Hk1, Hmbs, Hmg20b, Hmgcll1, Hnrnpul1,
Hpse, Hras, Hyi, Hypk, Icam4, Ifit1bl, Ifnar1, Ifrd2, Ilk, Inhca, Ino80c, Iqsec1, Irak1, Irx1, Isca1, Isca2, Iscu, Isg20, Itfg1, Itga2b, Itga6, Itgax, Itm2b, Kel, Kif2a,
Kifap3, Klhdc10, Klhl25, Klhl42, Kmt5a, Lamp1, Large1, Lect2, Lig4, Lmna, LOC100360087, LOC100362384, LOC100910650, LOC100912564, LOC103689947, LOC108351137, LOC120099457, Lpcat3, Lpin2, Lsm12, Ly6g6f, Lyl1, Maf1, Map1lc3a, Map1lc3b,
Map2k2, Map2k3, Map3k6, Marchf2, Marchf5, Marchf8, Masp1, Mast2, Max, Maz, Me3, Mea1, Med16, Med25, Memo1, Mff, Mfsd12, Mgrn1, Mical2, Mical3, Micall2, Mims2, Mki67, Mknk1, Mknk2,
Mkrn1, Mmrn1, Morf4l1, Mpig6b, Mpst, Mrpl14, Mrpl37, E2f2, mt-Atp6, mt-Co1, Mthfd2, Mtmr3, Mtnap1, Muc20, Mxd1, Mxi1, Mybl2, Myh9, Myl6, Myl9, Mylk, Myo5c, Myo7b, Nadk2, Napa,
Narf, Natd1, Ndufa1, Ndufa11, Ndufa12, Ndufa13, Ndufa3, Ndufb2, Ndufb4, Ndufb8, Ndufb9, Ndufs6, Nedd4l, Nedd8, Nfe2, Nfkbib, Nmnat3, Notum, Npy, Nrdc, Nrgn, Nt5c3a, Nucb2, Nudt4, Nxt1,
Oaz1, Ogdh, Onecut1, Optn, Oser1, Ost4, Otub2, Otud5, P2rx1, P2ry12, Pabpc1, Pabpc4, Pafah1b1, Paip2, Paqr9, Parvb, Pcbp2, Pck2, Pcmt1, Pdap1, Pdk3, Pebp1, Pet100, Pf4, Phb1,
Phlpp2, Phospho1, Pi4kb, Pigq, Pim1, Pin4, Pink1, Pip5k1b, Pkig, Pklr, Pkm, Pkn2, Pla1a, Pla2g2a, Plcl2, Plekhb1, Plekho1, Pnpla8, Ppbp, Ppm1a, Ppp1r13b, Ppp1r15a, Ppp2r5b, Ppt2, Prdx2,
Psenen, Psmb6, Psmd4, Psmd8, Psmd9, Psme4, Psmf1, Ptdss2, Ptgs1, Ptp4a2, Ptpa, Pttg1, Pttg1ip, R3hdm1, R3hdm4, Rab10, Rab11a, Rab3il1, Rab43, Rab5c, Rab6a, Rab8b, Rac1, Rack1, Rad23a,
Ralbp1, Ranbp10, Rasl10a, Rb1cc1, Rbm33, Rbm42, Rbms2, Rec114, Reep2, Relt, Rexo2, Rffl, Rhd, Riok3, Rmdn3, Rmnd5a, Rnasek, Rnf11, Rnf123, Rnf126, Rnf187, Rnf5, Rpap1, Rpl10, Rpl11,
Rpl12, Rpl13, Rpl18a, Rpl21, Rpl24, Rpl26, Rpl27al3, Rpl31, Rpl31-ps12, Rpl35, Rpl37-ps5, Rpl37a, Rpl37l1, Rpl38, Rpl4, Rpl41, Rplp0, Rplp1, Rplp2, Rplp2l2, Rps10l1, Rps12, Rps12l8, Rps2, Rps2-ps43,
Rps20, Rps20-ps12, Rps24l7, Rps27a, Rps29-ps15, Rps29-ps16, Rps4x, Rps6kb2, Rps8, Rps9, Rpsa, Rsad2, RT1-A1, RT1-A2, RT1-CE16, RT1-CE5, RT1-S3, RT1-T24-4, Rtf2, Rusf1, Scand1, Scly, Sdc3, Sdcbp, Sdf4,
Sec13, Sec14l2, Sec22b, Sec61g, Sec62, Selenbp1, Sema3c, Serf2, Serinc3, Serpinb6a, Sfxn3, Sgta, Sh3glb1, Sidt2, Sik3, Sirt2, Slc11a2, Slc16a10, Slc1a5, Slc22a23, Slc25a11, Slc25a20, Slc25a37, Slc25a38, Slc25a39,
Slc25a51, Slc26a8, Slc38a5, Ca1, Slc43a1, Slc48a1, Slc4a1, Slc6a9, Slc7a5, Smap1, Smim1, Smox, Smtn, Snca, Snrpd2, Snx3, Xdh, Sox6, Specc1, Spta1, Sptb, Sptbn2, Ssbp3, Ssr4, Ssu72,
St3gal1, St3gal2, St3gal5, Stimate, Stmp1, Stom, Stradb, Stxbp1, Suds3, Supt5h, Svip, Tab2, Spr, Taf10, Taldo1, Tango2, Tax1bp1, Tcf19, Tcp11l1, Tdrd7, Tent5c, Tfdp2, Tfrc, Tgm2, Thoc7,
Timm17b, Timm23-ps8, Tinagl1, Tinf2, Tk1, Tle5, Tmbim6, Tmcc2, Tmem127, Tmem128, Tmem131, Tmem134, Tmem140, Tmem144, Tmem14c, Tmem183a, Tmem184a, Tmem256, Tmem63b, Tmem86b, Tmf1, Tmie, Tmod1, Tom1l1, Top1,
Tpd52l1, Tpm1, Tpm4, Tprg1l, Tpt1, Tpt1l3, Trak2, Treml1, Triap1, Trir, Tsc22d1, Tsg101, Tsn, Tspan33, Tspan5, Tspyl1, Ttyh3, Tuba1b, Tuba4a, Tubb1, Tubb2a, Tubb4b, Tusc2, Txn1, Txn2,
Uba52, Ubac1, Ubc, Ube2c, Ube2j1, Ube2l3, Ube2m, Ube2o, Ube2r2, Ube2s, Ube2v1l1, Ube3b, Ubl4a, Ubl7, Ubqln4, Ubxn11, Ubxn6, Uhmk1, Upf3a, Uqcrh, Uqcrq, Urah, Urod, Use1, Usf3,
Usp15, Usp4, Usp46, Vamp3, Vbp1, Vcf1, Vdac3, Vopp1, Vwa8, Vwf, Wasf2, Wbp1, Wbp2, Wdr26, Wdr45, Wdtc1, Wipi1, Wnk1, Xpo7, Ybx2, Ybx3, Ypel3, Ypel5, Zc3hav1, Zer1,
Zfand3, Zfand5, Zfp106, Zfp180, Zfpm1

Down-regulated or lower (25):
AABR07058498.1 Adamts10 Arhgef1 Atoh8 C7 Cd3g Cd5 Cd8a Cd8b Chd3 Cntfr Gfra3 Gramd1a Jade2 Klrk1 Leng8 Lnpep Rab29 Rab3b Rcsd1 Sbf1 Sult1c2a Tmem204 Usp28 Wfdc2

Gene list: T30-Blood-Rna Male 8W
